Cerebral Infarction
Homo sapiens, DisGeNET, all sources

UMLS: C0007785
Class: Disease or Syndrome

Score 0.3 or more (11):
NPY, PLAT, ALOX5AP, NOS3, F2, F5, PRKCH, ADH1B, PLAU, VDR, HBA1

Score 0.1 to 0.3 (27):
SERPINE1 ICAM1 MAP3K5 ANXA1 MAP2 IL18 ADORA1 EPHX2 PTGDR SLC6A1 VIM APOE BDNF GABPA IL1B MMP9 NFE2L2 PIK3CA PIK3CB PIK3CD PIK3CG TLR4 TNF VEGFA SIRT1
TSPAN33 C20orf181

Score below 0.1, mostly text-mined (649):
BCL2 CASP3 HMGB1 IL6 HIF1A ACE IL1A IL1RN MTHFR PPARG NLRP3 AQP4 HSPA4 HSPB1 HSPB2 IL10 MAPK1 MAPK3 ACSM3 STAT3 TGFB1 HSPB3 MIR210 ANGPT1 CRP
CSF3 FGB FGF2 FGFR1 HGF LPL PTEN SOD1 ADIPOQ NGB MIR155 ABCA1 AGT AKT1 ALB ALDH2 APOH BSG CAV1 CBS MAPK14 EPHB2 KCNK2 MMP2 NGF
PLG REST S100B CXCL12 SPP1 TBXA2R TRPM2 TNFSF4 TXN PLA2G7 PINK1 MIR126 ATM EPO F2R GDNF GFAP HP IGF1 JAK2 LCN2 LDLR NTF3 PON1 PTGS2
RAC1 ROS1 CCL2 CCL5 SOD3 ABCC8 THBD TLR2 TRPC6 MANF PROZ NTN1 ROCK2 DNM1L NOX4 MIR21 ADM AGER AGTR1 AIF1 ANXA6 XIAP BIRC5 SERPINC1 CD40
CIRBP CPB2 CREB1 CRMP1 CSF2 CST3 CTNNB1 CTSS CX3CR1 CYBB DECR1 DLG4 ESR1 F7 FABP1 FABP2 FOXO3 MTOR G6PD GCG GLP1R GPR17 GPER1 GRN GRIK2
GRIN2A HMOX1 NR4A1 HSPG2 IL4 KDR KLK1 LEP LGALS3 MBL2 MAP3K11 MT-CO2 NFKB1 NOTCH3 NUCB2 OLR1 PAEP PDE4A PDE4D PHB1 PLA2G4A MAPK8 MAP2K7 PTGIS REN
SLC1A2 SLC2A1 SLC5A1 SP1 STC1 SYP MAP3K7 TFRC CLDN5 TP53 TRAF2 UTRN TRPV1 XBP1 DENR RIPK1 APLN SPHK1 PPIG NAMPT LILRB1 SIRT2 DAPK2 POLDIP2 SETD2
CKLF TNFRSF12A TRPM7 MEG3 ACKR3 MRS2 SEMA6A GAS5 RTN4R UBASH3B RAB7B MALAT1 MIR130A MIR195 MIR223 MIR451A CDKN2B-AS1 LOC102724560 MTCO2P12 ABCA4 ACACA ACTB ADAM10 ADCYAP1R1 ADORA2B
PARP1 ADRA2A AGTR2 AHSG ABCD2 ALOX5 ALOX15 ANG ANGPT2 APEH APEX1 APOB APOBEC1 APP BMAL1 ATF4 ATP2B1 ALDH7A1 ADGRB2 BAX CEACAM1 BMP7 TSPO VPS51 CACNA1B
CAD CALB1 CAPN1 CASP1 CASP4 CASP6 CAT CAV2 CCK CD14 CD36 SCARB1 ENTPD1 CD68 CDC42 CDK4 CDK5 CDK9 CFTR CCR5 CNR1 COL3A1 COL4A2 COL11A2 KLF6
CP CRK CTSG CUX1 CYP1A1 CYP2C19 CYP3A4 CYP3A5 CYP4A11 CYP11B2 DCR DDC DIO2 DPP4 DPYSL2 DSCAM HBEGF DUSP2 EDN1 EDNRB EEF1A1 EFNB2 EGFR ELANE EMD
EMP1 ENO1 ENO2 EPHA4 ESR2 F10 F12 PTK2B FCN1 FGA FOXF2 FLT1 FOS FOSB GCY GDF1 MSTN GH1 CBLIF GJA1 GCLC GLUL GOT1 GPI GRIN2C
NR3C1 CXCL1 GSK3B GSTM1 GZMB H2AX HCLS1 HFE HOXC13 HPX HRG HES1 HSPA1A HSPA1B HSPA5 TNC IGF1R RBPJ IL2RB IL4R CXCL8 IL11 IL13 IL15 IL16
TNFRSF9 IL17A IMPA1 CXCL10 PDX1 IRAK1 ITGAM ITGB1 ITPR3 JAK3 JUN JUNB JUND KCND2 KCNK3 KCNN4 LAMP1 LAMC2 LBP LCAT LGALS2 LIF LIG4 LIMK1 LPA
LTA SMAD3 MAG MAPT MAS1 MC4R MDK MFGE8 MIF KMT2A NR3C2 MMP12 MMP14 CD200 MT-CO1 RNR2 MYCN MYD88 GADD45B NUBP1 NOS2 NOTCH1 NPPA NPPB NPR2
NRDC NR4A2 ODC1 OPRM1 P2RY2 PRDX1 SERPINB2 PRKN PCSK1 PCYT1A PDK1 ENPP2 PDPK1 SERPINF1 PER1 PFKFB3 SERPINB6 SERPINE2 SERPINF2 PLSCR1 PON2 PON3 PPIA PREP PRKCB
MAPK10 MAP2K1 MAP2K3 PRNP PSPN PROS1 HTRA1 PSEN1 PTGER1 PTGER2 PTGIR PTGS1 PTMA PTMAP4 MOK RAF1 RBP4 RNH1 RPS6KB1 RYR1 S100A11 SAA1 CCL3 CX3CL1 SELE
SELP SFTPD ST3GAL4 SMTN SLC8A2 SLC8A1 SLC8A3 SLC9A1 SLC12A2 SLC19A1 SMARCA4 SUMO3 SUMO2 SRY TRIM21 TAT TBXAS1 TCF3 TEAD1 TEK TGFA TGFBR2 THPO TLR5 TM7SF2
TMSB4X TNFAIP6 TNFRSF1A TNFRSF1B HSP90B1 UCHL1 UGCG VEGFC VWF YWHAZ SCG2 RAB7A AIMP2 TFPI2 AXIN2 BRAP PPM1D PIK3R3 CYP4F2 KHSRP PSMG1 TP63 AOC3 NRP1 ARHGEF7
SELENBP1 HAP1 ANGPTL1 USP14 SLC33A1 S1PR2 KL GRAP2 MAPK8IP1 GAL3ST1 VPS4B CXCL14 CARTPT KLK4 ATG13 BMS1 EDIL3 CEBPZ GDF11 RAMP2 RAMP1 AKR1A1 KLF2 SEMA3A SPAG11B
SLC9A6 SEMA4D ATG7 SLC35A1 AHSA1 P3H4 TXNIP POSTN EBP NES PLK2 PPP1R13L RIPK3 PSIP1 MAP4K1 KLK8 MGLL LMTK2 DKK1 SMG1 SIRT3 NCS1 TARDBP CBX5 RPL13A
BACE1 SNHG1 TXN2 PART1 RNF19A PTPN22 FGF21 SIGLEC7 HPGDS HTRA2 UBQLN1 KCNIP3 DUOX2 IL22 TAS2R13 ASCC1 ANGPTL4 GP6 DCDC2 ISYNA1 STK26 BCL11A SHC3 DUOX1 TREM2
ERCC6L CASZ1 ADPRS TUG1 CLDND1 RETN TIGAR RTN4 DENND11 MCOLN1 NDRG3 NDRG2 SLC12A5 NLN KIDINS220 RNF213 TRIB3 IL21 ACE2 TRPV4 NEUROG2 NOD2 XYLT2 NMNAT1 P2RY12
NDRG4 NOX5 ADIPOR2 NLRX1 ZC3H12A COASY RNF146 IMMP2L AKT1S1 SNHG12 OTULIN MUC16 OPN4 OSBPL9 OLIG1 LRG1 SLCO6A1 SRXN1 OR2AG1 PDIK1L ADAMTS18 ZBTB7C OPN5 NPAS4 BTBD8
RGMB TMEM119 BRINP3 GSTK1 MIR106B MIR128-2 MIR140 MIR145 MIR146A MIR149 MIR15A MIR183 MIR204 MIR212 MIR217 MIR224 MIR24-1 MIR29A MIR29B1 MIR29B2 MIR320A MIR93 MIAT CDNF MIR133B
MIR323A MIR424 BDNF-AS MIR431 MIR376B MIR490 MIR491 MIR146B MIR497 SPAG11A MIR544A MIR634 POTEF MIR940 MIR365A LINC01672 OCLN PGR-AS1 SNHG14 PERCC1 CERNA3 CST12P RN7SL263P H3P40
